Organism: Canis lupus familiaris
Source: Gene Ontology annotations
Aspect: biological process
Evidence codes: IBA biological aspect of ancestor; IEA electronic annotation; ISS sequence or structural similarity

Genes annotated directly (4):
- CCND1 (cyclin D1): involved in, ISS
- CDC25A (cell division cycle 25A): involved in, IBA; IEA
- CDC25C (cell division cycle 25C): involved in, IBA; IEA
- FBXO5 (F-box protein 5): involved in, IBA; IEA

Genes annotated directly: involved in, IEA (10):
- RRM2B (ribonucleotide reductase regulatory TP53 inducible subunit M2B)
- RRM1 (ribonucleotide reductase catalytic subunit M1)
- CDC25B (cell division cycle 25B)
- RAD51B (RAD51 paralog B)
- DTL (denticleless E3 ubiquitin protein ligase homolog)
- RAB11A (RAB11A, member RAS oncogene family)
- CDC7 (cell division cycle 7)
- CDK1 (cyclin dependent kinase 1)
- RCC2 (regulator of chromosome condensation 2)
- RAD51C (RAD51 paralog C)

GO term: positive regulation of G2/M transition of mitotic cell cycle
Any signaling pathway that activates or increases the activity of a cell cycle cyclin-dependent protein kinase to modulate the switch from G2 phase to M phase of the mitotic cell cycle.
Identifier: GO:0010971
Synonyms: positive regulation of mitotic entry
Parent terms: is a regulation of G2/M transition of mitotic cell cycle; is a positive regulation of mitotic cell cycle phase transition; is a positive regulation of cell cycle G2/M phase transition
Regulates: positively regulates G2/M transition of mitotic cell cycle
